# BL1732 (SPEN)

Organism: Homo sapiens
Source: Harmonizome dataset NURSA Protein Complexes
Set type: protein complex
Association: protein-protein complex associations by identification of protein in complex recovered using IP-MS
Measurement: protein complex by immuno-precipitation followed by mass spectrometry

Genes (210):
ACTB ACTC1 ACTL6A ADNP ANXA2 API5 ATF7IP B3GLCT BIN1 CARS2 CBX3 CC2D1B CCT5 CHD4 CLASP2 CNOT1 CNOT2 CPSF6 DCD DDX17 DDX21 DDX23 DDX39A DDX3X DDX46
DDX5 DDX50 DDX52 DHX15 DIAPH3 DIDO1 DIXDC1 DNM2 DNTTIP1 DSG1 DSP DYNC1H1 DYNC2I1 EBNA1BP2 EEF1A1 EEF1A2 EEF2 EIF4A2 ELAVL1 ENAH ENO1 ENO3 EPM2A EVL EXOSC4
EXOSC9 FASN FIP1L1 FLG2 GATAD2A GATAD2B GPS2 GTF2I GTF3C3 GTF3C5 H2AC8 H2BC10 HCFC1 HCFC2 HDAC1 HDAC2 HNRNPA1 HNRNPA2B1 HNRNPA3 HNRNPC HNRNPH2 HNRNPK HNRNPM HNRNPU HNRNPUL2
HRNR HSP90AA1 HSP90AB1 HSPA1B HSPA1L HSPA5 HSPA6 HSPA8 HSPA9 HSPB1 HSPD1 IGFBP3 ILF2 ILF3 IQGAP1 JUP KCTD20 KIF23 KIRREL2 LARP1 LARP1B LMNA LYZ MATR3 MBD2
MBD3 MTA1 MTA2 NCOA6 NCOR1 NCOR2 NDE1 NDEL1 NONO NUCLEOLIN NUMA1 OGT OSBPL10 OSBPL11 OSBPL9 PABPC1 PARP1 PBRM1 PCBP1 PCBP2 PKM PLOD3 PPP1R10 PRKDC PRPF40A
PTBP1 PUF60 RACGAP1 RANBP2 RAVER1 RBBP4 RBBP5 RBBP6 RBM25 RBM39 RBMXL1 RBP7 RBPJ RFC2 RFC3 RFC5 RIF1 RPL10A RPL11 RPL19 RPL21 RPL23A RPL24 RPL31 RPL7
RPL7A RPL8 RPLP0 RPLP1 RPRD2 RPS14 RPS27A RPS7 RUVBL1 RUVBL2 S100A7 S100A9 SCAF4 SEPTIN2 SEPTIN9 SETD1A SF3A1 SF3B1 SF3B3 SMCHD1 SNRNP200 SNRPA SNRPD3 SPEN SPTAN1
SRRM2 ST13 TAF6 TARDBP TBC1D20 TBL1X TBL1XR1 TBL1Y TCOF1 TFE3 TJAP1 TMPO TOP1 TOP2B TPR TPX2 TSC22D4 TUBA1B TUBA3E TUBA4A TUBB TUBB3 TUBB4B TUBB6 U2AF1
U2AF2 USO1 VASP VIM WDR5 XRCC6 YWHAB YWHAE YWHAG ZMYND8
